Structure: maxillary palp olfactory receptor neuron
Species: Drosophila melanogaster
Database: Alliance of Genome Resources curated wild-type expression
Description: Odorant receptor neuron (ORN) whose dendrite transduces signals from a maxillary palp basiconic sensillum. The axons of these neurons fasciculate in the labial nerve and the antenno-subesophageal tract (AST) and innervate the antennal lobe.
Identifier: FBbt:00007353
Synonyms: maxillary palp ORN
Parent terms: is a eo neuron; is a adult olfactory receptor neuron
Child terms with annotated genes: adult olfactory receptor neuron Or59c (2); adult olfactory receptor neuron Or33c/85e (2); adult olfactory receptor neuron Or71a (2); adult olfactory receptor neuron Or42a (2); adult olfactory receptor neuron Or85d (2); adult olfactory receptor neuron Or46aA (1)

Genes expressed here (18):
- Oseg4 (Outer segment 4): (adult stage, in situ reporter) PMID:15137945
- acj6 (abnormal chemosensory jump 6): (adult stage, in situ reporter) PMID:20371823
- Or85d (Odorant receptor 85d): (adult stage, RNA in situ) PMID:15748842
- Or33c (Odorant receptor 33c): (adult stage, RNA in situ) PMID:15748842
- Or67d (Odorant receptor 67d): (adult stage, in situ reporter) PMID:20551440
- sNPF (short neuropeptide F precursor): (adult stage, immunohistochemistry) PMID:20575072
- OS9 (Olfactory-specific 9): (adult stage, immunohistochemistry) PMID:8021646
- Gr64f (Gustatory receptor 64f): (adult stage, in situ reporter) PMID:25702577
- Orco (Odorant receptor co-receptor): (adult stage, in situ reporter) PMID:15210116
- Or42a (Odorant receptor 42a): (adult stage, in situ reporter) PMID:15882644; (adult stage, RNA in situ) PMID:15748842
- Or47b (Odorant receptor 47b): (adult stage, in situ reporter) PMID:20551440
- Or85e (Odorant receptor 85e): (adult stage, RNA in situ) PMID:15748842
- Or59c (Odorant receptor 59c): (adult stage, RNA in situ) PMID:15748842
- fru (fruitless): (adult stage, in situ reporter) PMID:15959468
- Eaat2 (Excitatory amino acid transporter 2): (adult stage, in situ reporter) PMID:21484805
- Or71a (Odorant receptor 71a): (adult stage, RNA in situ) PMID:15748842
- Gr5a (Gustatory receptor 5a): (adult stage, in situ reporter) PMID:25702577
- Or46a (Odorant receptor 46a): (adult stage, RNA in situ) PMID:15748842

Further genes annotated to more specific terms (1):
- pdm3 (pou domain motif 3)
